Organism: Homo sapiens
Source: Harmonizome dataset COSMIC Cell Line Gene Mutation Profiles
Set type: cell line
Association: gene-cell line associations by mutation of gene in cell line
Measurement: gene mutation by data aggregation

Genes (383):
OR2T6, PDE6B, LRRC7, PCLO, DYNC1H1, ZNF385C, ANKRD30A, NUDT14, RPL7, CDC5L, METTL17, TCF12, GPR32, GIMAP6, COL6A6, ZNF548, BRD1, TAS2R39, NAE1, PDE1C, SVEP1, HARBI1, SLC25A13, CACNA1E, UBE2O,
B4GALNT2, MRGPRX3, NLRP1, CDH5, JAK1, CES1, SON, PCDHB14, KMT2C, PKD1L2, TP53, TRIM9, ATP13A5, CEP250, FRG1, CDCA2, ADIPOQ, LRGUK, DCLRE1A, TEX15, INF2, ZNF862, PCK2, SLC4A4, CHIT1,
SLC9A2, FTMT, CAPN6, TMEM176A, FDXR, TRPM5, CD1B, SCAF11, ACACB, CDH12, TTC3, BTNL9, ZEB1, CLSTN3, ATRN, CLK2, HDAC9, DNAJA3, SSC4D, APBA2, CUX2, GABRA3, SLC5A3, CPA1, PI4KA,
TDRD5, PCDHGB1, SHISA9, SENP5, ACTL8, KLF4, FASTK, LRRTM4, PTPRM, SRCAP, MAPK15, GLDC, ALDH16A1, TAS1R2, SPAG9, SYN3, KCNB2, FMN2, SLC11A1, NAALADL1, FABP6, OR2L3, ENGASE, PCDHA11, EBF3,
BMP7, MBL2, KIF5C, EPB41L3, LAMA1, BTN2A2, ORC5, ATP1A2, TMBIM1, SSBP1, KIF21A, EIF2AK4, SLC27A6, CD69, ITM2A, NRXN1, TRANK1, WDR36, PABPC5, IGDCC3, MGAT3, TTN, NAGPA, VPS13B, ZNRF3,
RNF6, NOBOX, MYOZ1, TRPM2, OR6P1, CARD6, TIAM2, DNAH7, ADAMTS6, SCIN, LCTL, PBX2, RAG1, NTRK3, HUS1, LAMB1, OBSL1, FCGR3A, TENT5D, SNAPC4, UNC5D, ATXN1, MYH9, LRRCC1, PHC1P1,
FBXO40, MARCHF1, PROX1, PRPF4, SH3GL3, CLSTN2, OR10H4, OR52A1, ZNF534, KCNH1, M6PR, GPAT4, POSTN, TRIM64B, SDC2, ZNF740, XRN1, OR4C15, SP3, ZFHX4, PRRC2C, CD37, RBM10, PYHIN1, AMBN,
MGLL, CFAP65, INCENP, ZMYM3, PKHD1L1, KCNK13, NUMA1, MARS2, HTR3A, RGS6, MST1, SCN4A, POTED, IFT122, PRAMEF1, HYDIN, UBQLN1, ADGRV1, JAKMIP3, ALDH1L1, OR4D5, PPP1R3A, PLEKHG4B, ABCC11, ADRA1A,
IL17B, MCF2, DACT1, PCDHGA4, SNRPN, PEX5, MAX, PHF8, CARMIL1, ABCB1, FLG, EFNA5, CCN2, SLFN12, TRA2B, CSMD1, AQR, B4GALT2, TEP1, MYH7, DCLK1, DGUOK, SESN2, TRPC4, CARMIL2,
ADAMTSL2, BMP1, FAM124A, FLNA, ZNFX1, EIF2AK2, TTLL5, MFN2, OR5B12, FOXM1, ZNF608, ECT2, KRT82, ZNF770, MAP2K1, IRAK2, ACACA, GPRASP1, TMC2, PCBP3, SLC25A48, TEX9, HCAR3, PRAMEF11, TESMIN,
TSPAN11, RYR2, OTOP1, TRIO, LCORL, CD200, RP1L1, SCCPDH, RAPGEF4, ABCC4, PPP4R4, HTR1B, TAS2R60, DAB1, TENM4, SRR, SOX5, HEPACAM2, AHSA2P, PCDHB6, TTC9B, TGFBR1, CFHR1, INTS2, KIF20A,
SEC31B, OR13C2, CKS2, LRP1B, ZDBF2, SRSF4, ZDHHC16, FBXO31, ZNF598, CACNG5, GLRA1, LINGO1, MYO7A, ARHGEF25, MUC12, TIMD4, FAM170A, ANK2, OR5H1, MYH1, FAN1, ARFGEF1, KCNS2, SEZ6L, MRTFB,
PXDNL, TRIML1, OTUD3, BMP10, NIPBL, SCRIB, VCAN, EPHX2, DNALI1, NEUROG3, HSD11B2, LYZL2, MCM9, LPA, ANO4, ISLR2, AMER3, LILRB1, PLB1, POM121L4P, CYP26B1, DCDC2C, AMOT, LGALS2, CD300LB,
ITGA2B, FRMD8, GNAT3, RHO, IGHV1OR21-1, OR1L6, MOS, ADRA2A, JCAD, OR2T3, UNC79, EYS, NEK1, CDH19, MORC1, MUC16, SLC25A27, DOCK10, TRPV5, PRAMEF2, KLK15, UMODL1, PUDP, TEAD4, FGB,
TARS2, UBR5, PIEZO2, XRRA1, APOB, DLGAP4, OR8U1, CEP68, OR2T2, RTL9, SLCO1B1, FRRS1, ERGIC2, HCN1, SERPINA12, UBXN4, NRXN3, MGAM, MROH2B, TDRD1, GRIN2B, POLG, TENM2, ADGRL4, EP400,
GCNT3, AGAP2, AHNAK2, WNK2, LYZL4, NLRP14, SLC17A4, PRAMEF4

Gene set: NCI-H1437
